Gene list: Satellite_cell
Species: Homo sapiens
Database: Enrichr library Jensen TISSUES
Set type: genes or proteins expressed in a tissue or cell type
Resource: http://tissues.jensenlab.org/

Genes (39):
- MEGF10 (multiple EGF like domains 10)
- MYOD1 (myogenic differentiation 1)
- TRIM63 (tripartite motif containing 63)
- UTRN (utrophin)
- MYF6 (myogenic factor 6)
- FGF6 (fibroblast growth factor 6)
- CHL1 (cell adhesion molecule L1 like)
- ASB5 (ankyrin repeat and SOCS box containing 5)
- NCAM1 (neural cell adhesion molecule 1)
- SDC4 (syndecan 4)
- MYRF (myelin regulatory factor)
- TEAD1 (TEA domain transcription factor 1)
- CDH17 (cadherin 17)
- FST (follistatin)
- MYH1 (myosin heavy chain 1)
- NUMB (NUMB endocytic adaptor protein)
- AKIRIN1 (akirin 1)
- IGF1 (insulin like growth factor 1)
- MYOG (myogenin)
- DUX4L5 (double homeobox 4 like 5 (pseudogene))
- MET (MET proto-oncogene, receptor tyrosine kinase)
- DMD (dystrophin)
- PAX3 (paired box 3)
- PAX7 (paired box 7)
- DUX4 (double homeobox 4)
- HGF (hepatocyte growth factor)
- MYF5 (myogenic factor 5)
- HSA-MIR-675-3P
- FGF2 (fibroblast growth factor 2)
- MYH6 (myosin heavy chain 6)
- ATF3 (activating transcription factor 3)
- FBXO32 (F-box protein 32)
- TGFB1 (transforming growth factor beta 1)
- BARX2 (BARX homeobox 2)
- MIR206 (microRNA 206)
- MYH3 (myosin heavy chain 3)
- MEF2A (myocyte enhancer factor 2A)
- GPC1 (glypican 1)
- NOTCH1 (notch receptor 1)
